Organism: Schizosaccharomyces pombe
Source: PomBase single-locus phenotype annotations

Genes whose perturbation gives this phenotype (1):
- rpc11 (DNA-directed RNA polymerase III core subunit Rpc11): rpc11-C102S (amino_acid_mutation, Not assayed or wild type, reporter gene assay) PMID:15632064; rpc11-D90G,R107C (amino_acid_mutation, Not assayed or wild type, reporter gene assay) PMID:15632064

Phenotype: decreased mitochondrial tRNA 3'-end processing
A cellular process phenotype observed in the vegetative growth phase of the life cycle in which mitochondrial tRNA 3'-end processing is decreased. In mitochondrial tRNA 3'-end processing, the 3' end of a mitochondrial pre-tRNA molecule is converted to that of a mature mitochondrial tRNA.
Identifier: FYPO:0007326
Synonyms: decreased mitochondrial transfer RNA 3'-end processing; decreased mitochondrial tRNA 3'-end processing during vegetative growth; reduced mitochondrial tRNA 3'-end processing
Parent terms: is a abnormal mitochondrial RNA 3'-end processing
